microRNA set: GGAAUGU
Species: Sus scrofa
Database: miEAA, miRBase Seed family mature

microRNAs (3):
- ssc-miR-9814-3p
- ssc-miR-206
- ssc-miR-1
